Organism: Homo sapiens
Source: Harmonizome dataset GeneRIF Biological Term Annotations
Set type: biological term
Association: gene-biological term associations from literature-supported statements describing functions of genes
Measurement: association by literature curation

Genes (15):
CYP2A6 IFITM3 SP1 KIF11 NFKB1 ETFB TAF5 DNAJC6 GLS ARF6 DICER1 TAC1 TGFB1 OGG1 POLH

Gene set: nonproductive
